Organism: Homo sapiens
Source: Probes & Drugs

Targets (6):
- PDE10A (phosphodiesterase 10A): inhibitor; biochemical pActivity 6.04
- PDE4A (phosphodiesterase 4A): biochemical pActivity 6.19
- PDE4B (phosphodiesterase 4B): biochemical pActivity 6.19
- PDE4C (phosphodiesterase 4C): biochemical pActivity 6.19
- PDE4D (phosphodiesterase 4D): inhibitor; biochemical pActivity 6.62
- PDE6C (phosphodiesterase 6C): inhibitor; biochemical pActivity 5.48; cellular pActivity 5.48

Compound: PDE4 inhibitor 16
